Elevated levels of phytanic acid
Homo sapiens, DisGeNET, all sources

UMLS: C4023786
Class: Finding

Score 0.1 to 0.3 (15):
- PEX1 (peroxisomal biogenesis factor 1)
- PEX6 (peroxisomal biogenesis factor 6)
- PEX7 (peroxisomal biogenesis factor 7)
- PEX10 (peroxisomal biogenesis factor 10)
- PEX12 (peroxisomal biogenesis factor 12)
- PEX13 (peroxisomal biogenesis factor 13)
- PEX14 (peroxisomal biogenesis factor 14)
- PHYH (phytanoyl-CoA 2-hydroxylase)
- PEX19 (peroxisomal biogenesis factor 19)
- PEX2 (peroxisomal biogenesis factor 2)
- PEX5 (peroxisomal biogenesis factor 5)
- PEX3 (peroxisomal biogenesis factor 3)
- PEX11B (peroxisomal biogenesis factor 11 beta)
- PEX16 (peroxisomal biogenesis factor 16)
- PEX26 (peroxisomal biogenesis factor 26)
